# Regulatory T(Treg) cell, Brain, Glioblastoma

Organism: Homo sapiens
Source: CellMarker 2.0
Tissue: Brain
Condition: Glioblastoma

Marker genes (5):
- FOXP3 (forkhead box P3): experiment (PMID 33130898)
- CTLA4 (cytotoxic T-lymphocyte associated protein 4): experiment (PMID 32764562)
- IL2RA (interleukin 2 receptor subunit alpha): reported as CD25; experiment (PMID 31302496, 32764562)
- CD4 (CD4 molecule): experiment (PMID 32764562)
- FCGR2B (Fc gamma receptor IIb): experiment (PMID 31302496)

Cell Ontology: CL:0000815
Papers: Identifying Cancer Driver lncRNAs Bridged by Functional Effectors through Integrating Multi-omics Data in Human Cancers. Molecular therapy. Nucleic acids 2019 (PMID 31302496) | Immune phenotyping of diverse syngeneic murine brain tumors identifies immunologically distinct types. Nature communications 2020 (PMID 32764562) | DNA methylation based glioblastoma subclassification is related to tumoral T-cell infiltration and patient survival. Neuro-oncology 2020 (PMID 33130898)
